Organism: Saccharomyces cerevisiae S288C
Source: Gene Ontology annotations
Aspect: molecular function
Evidence codes: IBA biological aspect of ancestor; IDA direct assay

Genes annotated directly (11):
- CCE1 (cruciform cutting endonuclease): enables, IBA
- CSM3 (Csm3p): enables, IBA
- ESC2 (Esc2p): enables, IDA PMID:26443850
- IRC3 (double-stranded DNA-dependent ATPase): enables, IDA PMID:32735705; IBA
- MRS1 (Mrs1p): enables, IBA
- MSH2 (mismatch repair ATPase MSH2): contributes to, IDA PMID:16781730
- MSH3 (mismatch repair protein MSH3): contributes to, IDA PMID:16781730
- MSH4 (MutS family protein MSH4): contributes to, IDA PMID:30467025
- MSH5 (MutS family protein MSH5): contributes to, IDA PMID:30467025
- RAD5 (DNA helicase RAD5): enables, IDA PMID:17936713
- SAW1 (DNA-binding protein SAW1): enables, IDA PMID:23299942

GO term: Y-form DNA binding
Binding to a DNA segment shaped like a Y. This shape occurs when DNA contains a region of paired double-stranded DNA on one end and a region of unpaired DNA strands on the opposite end.
Identifier: GO:0000403
Synonyms: splayed Y-form DNA binding
Parent terms: is a DNA secondary structure binding
